Organism: Mus musculus
Source: Alliance of Genome Resources curated wild-type expression
Aspect: anatomical structure
Further genes annotated only to more specific terms: 504

Genes expressed here (120):
- Osr2 (odd-skipped related 2): (TS20, RNA in situ) PMID:16554187
- Lamc1 (laminin, gamma 1): (TS20, immunohistochemistry) PMID:9833687
- Hoxd11 (homeobox D11): (TS20, RNA in situ) PMID:2574828
- Gas2 (growth arrest specific 2): (TS20, RNA in situ) PMID:10049561; (TS22, RNA in situ) PMID:10049561
- Enpp2 (ectonucleotide pyrophosphatase/phosphodiesterase 2): (TS22, RNA in situ) PMID:10473125
- Prrx2 (paired related homeobox 2): (TS20, immunohistochemistry) PMID:11748565; (TS22, RNA in situ) PMID:1680375
- Foxf2 (forkhead box F2): (TS21, RNA in situ) PMID:20589901
- Gdf5 (growth differentiation factor 5): (TS20, RNA in situ) PMID:8145850; (TS20, RNA in situ) PMID:28169396
- Zeb2 (zinc finger E-box binding homeobox 2): (TS21, RNA in situ) PMID:15006694
- Sulf1 (sulfatase 1): (TS20, RNA in situ) PMID:18213582
- Irx3 (Iroquois related homeobox 3): (TS20, RNA in situ) PMID:11520674
- Ptch1 (patched 1): (TS20, RNA in situ) PMID:19477957
- Fgf12 (fibroblast growth factor 12): (TS22, RNA in situ) PMID:9232594
- Sulf2 (sulfatase 2): (TS20, RNA in situ) PMID:18213582
- Hmgn1 (high mobility group nucleosomal binding domain 1): (TS22, RNA in situ) PMID:16382150; (TS20, RNA in situ) PMID:16382150; 1 more
- Shox2 (SHOX homeobox 2): (TS20, RNA in situ) PMID:9466998; (TS20, RNA in situ) PMID:24347445
- Gli1 (GLI-Kruppel family member GLI1): (TS20, RNA in situ) PMID:9438426
- Adamts15 (ADAM metallopeptidase with thrombospondin type 1 motif 15): (TS23, immunohistochemistry) PMID:24220035
- Pax9 (paired box 9): (TS21, RNA in situ) PMID:20589901
- Hdac1 (histone deacetylase 1): (TS21, RNA in situ) PMID:20979029
- Nid1 (nidogen 1): (TS20, immunohistochemistry) PMID:9833687
- Ets2 (Ets proto-oncogene 2, transcription factor): (TS20, RNA in situ) PMID:12128217
- Robo1 (roundabout guidance receptor 1): (TS21, RNA in situ) PMID:11472852
- Hoxd13 (homeobox D13): (TS20, RNA in situ) PMID:7579515
- Mettl14 (methyltransferase 14, N6-adenosine-methyltransferase subunit): (TS20, RT-PCR) PMID:34660602; (TS20, western) PMID:34660602
- Sfrp2 (secreted frizzled-related protein 2): (TS20, RNA in situ) PMID:18729207; (TS20, RNA in situ) PMID:9853965; 2 more
- Rarb (retinoic acid receptor, beta): (TS20, RNA in situ) PMID:2556642
- Tspan5 (tetraspanin 5): (TS21, RNA in situ) PMID:11472858
- Timp2 (tissue inhibitor of metalloproteinase 2): (TS25, RNA in situ) PMID:9325265; (TS20, RNA in situ) PMID:30822518
- Tbx3 (T-box 3): (TS20, RNA in situ) PMID:8853987
- Gdf11 (growth differentiation factor 11): (TS20, RNA in situ) PMID:10075854
- Tsc22d1 (TSC22 domain family, member 1): (TS25, RNA in situ) PMID:10473130
- Zscan10 (zinc finger and SCAN domain containing 10): (TS20, RNA in situ) PMID:17628018
- Hoxc10 (homeobox C10): (TS20, RNA in situ) PMID:16989801; (TS20, RNA in situ) PMID:9510030; 1 more
- Limk1 (LIM domain kinase 1): (TS21, immunohistochemistry) PMID:21167960
- Myog (myogenin): (TS20, RNA in situ) PMID:8076526
- Prickle1 (prickle planar cell polarity protein 1): (TS20, RNA in situ) PMID:14516664
- Six1 (sine oculis-related homeobox 1): (TS20, RNA in situ) PMID:15804569
- Zeb1 (zinc finger E-box binding homeobox 1): (TS21, RNA in situ) PMID:9389660
- Gli3 (GLI-Kruppel family member GLI3): (TS22, RNA in situ) PMID:11472848; (TS20, RNA in situ) PMID:9438426; 1 more
- Pitrm1 (pitrilysin metallepetidase 1): (TS20, RNA in situ) PMID:19877269
- Dkk1 (dickkopf WNT signaling pathway inhibitor 1): (TS20, RNA in situ) PMID:19477957
- Pitx2 (paired-like homeodomain transcription factor 2): (TS20, knock-in reporter) PMID:17166778; (TS22, knock-in reporter) PMID:17166778; 1 more
- Cdh11 (cadherin 11): (TS21, RNA in situ) PMID:7750650
- Lama1 (laminin, alpha 1): (TS20, immunohistochemistry) PMID:9833687
- Tle3 (transducin-like enhancer of split 3): (TS20, RNA in situ) PMID:8989517
- Rarg (retinoic acid receptor, gamma): (TS21, RNA in situ) PMID:10842077; (TS20, RNA in situ) PMID:2556642
- Foxc1 (forkhead box C1): (TS20, knock-in reporter) PMID:9635428
- Hoxc11 (homeobox C11): (TS22, RNA in situ) PMID:9510030; (TS21, RNA in situ) PMID:9510030; 1 more
- Hoxd12 (homeobox D12): (TS20, RNA in situ) PMID:2574828
- Cdh2 (cadherin 2): (TS23, RNA in situ) PMID:21267068
- Hlx (H2.0-like homeobox): (TS20, RNA in situ) PMID:8901056
- Dusp6 (dual specificity phosphatase 6): (TS20, RNA in situ) PMID:12128234
- Sall4 (spalt like transcription factor 4): (TS20, RNA in situ) PMID:30401915
- Zfp503 (zinc finger protein 503): (TS20, RNA in situ) PMID:18351672
- Rpa1 (replication protein A1): (TS20, immunohistochemistry) PMID:40834068; (TS21, immunohistochemistry) PMID:40834068
- Prrx1 (paired related homeobox 1): (TS20, immunohistochemistry) PMID:11748565; (TS20, immunohistochemistry) PMID:11747080
- Msx1 (msh homeobox 1): (TS20, RNA in situ) PMID:9097019; (TS20, RNA in situ) PMID:8792608
- Tbx15 (T-box 15): (TS22, RNA in situ) PMID:15652702
- Clmn (calmin): (TS23, RNA in situ) PMID:21267068
- Lamb1 (laminin B1): (TS20, immunohistochemistry) PMID:9833687
- Slitrk1 (SLIT and NTRK-like family, member 1): (TS21, RNA in situ) PMID:20589901
- Hoxd9 (homeobox D9): (TS20, RNA in situ) PMID:2569970; (TS20, RNA in situ) PMID:2574828
- Slit3 (slit guidance ligand 3): (TS21, RNA in situ) PMID:33347679
- Snd1 (staphylococcal nuclease and tudor domain containing 1): (TS20, RNA in situ) PMID:26633036; (TS21, RNA in situ) PMID:26633036
- Mettl3 (methyltransferase 3, N6-adenosine-methyltransferase complex catalytic subunit): (TS20, western) PMID:34660602; (TS20, RT-PCR) PMID:34660602
- Mecom (MDS1 and EVI1 complex locus): (TS20, RNA in situ) PMID:1893871
- Bmp7 (bone morphogenetic protein 7): (TS20, RNA in situ) PMID:8792608
- Tmem119 (transmembrane protein 119): (TS20, RNA in situ) PMID:20025746
- Myod1 (myogenic differentiation 1): (TS20, RNA in situ) PMID:15804569; (TS20, RNA in situ) PMID:8076526; 1 more
- Hdac3 (histone deacetylase 3): (TS21, RNA in situ) PMID:20979029
- Hdac2 (histone deacetylase 2): (TS21, RNA in situ) PMID:20979029
- Lmx1b (LIM homeobox transcription factor 1 beta): (TS23, RNA in situ) PMID:15183306; (TS21, immunohistochemistry) PMID:20589901; 2 more
- Pimreg (PICALM interacting mitotic regulator): (TS20, RNA in situ) PMID:19383357
- Mylpf (myosin light chain, phosphorylatable, fast skeletal muscle): (TS20, RNA in situ) PMID:8076526
- Col2a1 (collagen, type II, alpha 1): (TS20, RNA in situ) PMID:25448692; (TS20, RNA in situ) PMID:18213582
- Tac1 (tachykinin 1): (TS23, RNA in situ) PMID:7545574
- Lmcd1 (LIM and cysteine-rich domains 1): (TS20, RNA in situ) PMID:14516664
- Osr1 (odd-skipped related transcription factor 1): (TS20, RNA in situ) PMID:16554187
- Rbm24 (RNA binding motif protein 24): (TS20, RNA in situ) PMID:25217815
- Stc1 (stanniocalcin 1): (TS20, RNA in situ) PMID:11691643
- Pdgfc (platelet-derived growth factor, C polypeptide): (TS20, RNA in situ) PMID:10960785
- Igfbp2 (insulin-like growth factor binding protein 2): (TS22, RNA in situ) PMID:10926090; (TS22, RNA in situ) PMID:9685224; 1 more
- Hoxd10 (homeobox D10): (TS20, RNA in situ) PMID:2574828
- Gli2 (GLI-Kruppel family member GLI2): (TS20, RNA in situ) PMID:9438426
- Dnmt3a (DNA methyltransferase 3A): (TS20, immunohistochemistry) PMID:12351185
- Pcdh8 (protocadherin 8): (TS20, RNA in situ) PMID:19272164
- Mmp2 (matrix metallopeptidase 2): (TS20, RNA in situ) PMID:30822518
- Ngf (nerve growth factor): (TS23, RNA in situ) PMID:8764654
- Sim2 (single-minded family bHLH transcription factor 2): (TS20, RNA in situ) PMID:19123137; (TS21, RNA in situ) PMID:20589901
- E330013P04Rik (RIKEN cDNA E330013P04 gene): (TS21, RNA in situ) PMID:20589901
- Fgf5 (fibroblast growth factor 5): (TS21, RNA in situ) PMID:1794310; (TS22, RNA in situ) PMID:1794310; 1 more
- Wtap (WT1 associating protein): (TS20, RT-PCR) PMID:34660602; (TS20, western) PMID:34660602
- Scx (scleraxis scleraxis bHLH transcription factor): (TS21, RNA in situ) PMID:15183306; (TS22, RNA in situ) PMID:15183306; 3 more
- Crabp1 (cellular retinoic acid binding protein I): (TS20, RNA in situ) PMID:2556642
- Sstr1 (somatostatin receptor 1): (TS21, RNA in situ) PMID:20589901
- Fn1 (fibronectin 1): (TS20, immunohistochemistry) PMID:9833687
- Oprk1 (opioid receptor, kappa 1): (TS21, RNA in situ) PMID:20589901
- Sfrp1 (secreted frizzled-related protein 1): (TS21, RNA in situ) PMID:18729207
- Pkd1 (polycystin 1, transient receptor potential channel interacting): (TS25, RNA in situ) PMID:10213389
- Magel2 (MAGE family member L2): (TS22, RNA in situ) PMID:27436578
- Tgfbr2 (transforming growth factor, beta receptor II): (TS20, RNA in situ) PMID:8541216
- Tbx4 (T-box 4): (TS20, RNA in situ) PMID:24347445; (TS20, RNA in situ) PMID:8798150; 1 more
- Sox9 (SRY (sex determining region Y)-box 9): (TS23, immunohistochemistry) PMID:18390577
- Kat5 (K(lysine) acetyltransferase 5): (TS23, immunohistochemistry) PMID:18390577
- Col5a3 (collagen, type V, alpha 3): (TS23, RNA in situ) PMID:10722718
- Irx5 (Iroquois homeobox 5): (TS20, RNA in situ) PMID:11520674
- Hand2 (heart and neural crest derivatives expressed 2): (TS20, RNA in situ) PMID:12441290
- Mitf (melanogenesis associated transcription factor): (TS21, RNA in situ) PMID:9510032
- Cdh22 (cadherin 22): (TS20, RNA in situ) PMID:10398531
- Ntf3 (neurotrophin 3): (TS23, RNA in situ) PMID:8764654
- Serpinh1 (serine (or cysteine) peptidase inhibitor, clade H, member 1): (TS24, RNA in situ) PMID:9853961
- Pitx1 (paired-like homeodomain transcription factor 1): (TS22, RNA in situ) PMID:9186059
- Col12a1 (collagen, type XII, alpha 1): (TS25, immunohistochemistry) PMID:8334298
- Shh (sonic hedgehog signaling molecule): (TS20, RNA in situ) PMID:18957550; (TS20, RNA in situ) PMID:19477957; 2 more
- Msx2 (msh homeobox 2): (TS20, RNA in situ) PMID:9097019
- Dact1 (dishevelled-binding antagonist of beta-catenin 1): (TS20, knock-in reporter) PMID:24681206
- Adamts9 (ADAM metallopeptidase with thrombospondin type 1 motif 9): (TS21, RNA in situ) PMID:15939373; (TS22, RNA in situ) PMID:15939373
- Hoxd4 (homeobox D4): (TS20, RNA in situ) PMID:2574828
- Des (desmin): (TS20, immunohistochemistry) PMID:9833687

Structure: hindlimb mesenchyme
Identifier: EMAPA:32637
Parent terms: is a limb mesenchyme; part of hindlimb
Child terms with annotated genes: foot mesenchyme (332); hip mesenchyme (24); knee mesenchyme (70); lower leg mesenchyme (230); upper leg mesenchyme (143); hindlimb cartilage condensation (133); hindlimb pre-cartilage condensation (91); hindlimb joint primordium (51)
